HP_LIMITATION_OF_MOVEMENT_AT_ANKLES
Homo sapiens, MSigDB 2026.2.Hs, Human Phenotype Ontology

Limitation of movement at ankles. An abnormal limitation of the mobility of the ankle joint. [https://orcid.org/0000-0002-0736-9199]

Exact source: HP:0010505

Members (9):
GYS1, SCO2, OCA2, LMNA, MAP3K7, FLNA, ZMPSTE24, UBE3A, NIPA1
